Organism: Homo sapiens
Source: GenCC gene-disease validity submissions

Genes (1):
- CDC73 (cell division cycle 73): strong (autosomal dominant, Ambry Genetics); strong (autosomal dominant, Labcorp Genetics (formerly Invitae)) PMID:7717405 PMID:7912571

Disease: parathyroid gland carcinoma
Identifier: MONDO:0012004
